sulfate:chloride antiporter activity
Canis lupus familiaris, Gene Ontology annotations

Enables the transfer of a solute or solutes from one side of a membrane to the other according to the reaction: chloride(in) + sulfate(out) = chloride(out) + sulfate(in).

Identifier: GO:0160044
Parent terms: is a solute:inorganic anion antiporter activity; is a secondary active sulfate transmembrane transporter activity; is a chloride transmembrane transporter activity
Aspect: molecular function
Evidence codes: IEA electronic annotation

Genes annotated directly (1):
- SLC26A8 (solute carrier family 26 member 8): enables, IEA
